Organism: Escherichia coli K-12
Source: Gene Ontology annotations
Aspect: molecular function
Evidence codes: IBA biological aspect of ancestor; IDA direct assay

Genes annotated directly (1):
- lplA (lipoate--protein ligase A): enables, IDA PMID:16384580; IBA

GO term: lipoyltransferase activity
Catalysis of the reaction: (R)-lipoyl-5'-AMP + L-lysyl-[lipoyl-carrier protein] = (R)-N6-lipoyl-L-lysyl-[lipoyl-carrier protein] + AMP + 2 H+.
Identifier: GO:0017118
Parent terms: is a acyltransferase activity, transferring groups other than amino-acyl groups
